large congenital melanocytic nevus
Rattus norvegicus, Rat Genome Database disease ontology annotations

A skin disease characterized by the presence at birth of a pigmented skin lesion composed of melanocytes of more than 20 cm in projected adult diameter that has material basis in somatic mutation in the NRAS gene on chromosome 11p15.5.

Identifier: DOID:0111359
Synonyms: CMNS; congenital melanocytic nevus syndrome, somatic; congenital pigmented nevus; Giant congenital melanocytic nevus; GIANT CONGENITAL PIGMENTED NEVUS; giant pigmented hairy nevus
Parent terms: is a physical disorder; is a Skin Neoplasms; is a Pigmented Nevus
Evidence codes: ISO sequence orthology

Genes annotated directly (7):
- Adamts2 (ADAM metallopeptidase with thrombospondin type 1 motif, 2): ISO from ClinVar PMID:25741868
- Glmn (glomulin, FKBP associated protein): ISO from ClinVar PMID:25741868
- Hras (HRas proto-oncogene, GTPase): ISO from CTD; ISO from OMIM
- Lrrc56 (leucine rich repeat containing 56): ISO from ClinVar PMID:16170316
- Nras (NRAS proto-oncogene, GTPase): ISO from CTD; ISO from OMIM; ISO from ClinVar PMID:10821536
- Ptch1 (patched 1): ISO from ClinVar PMID:25741868
- Smc1a (structural maintenance of chromosomes 1A): ISO from ClinVar PMID:17273969
